1-alkyl-2-acetylglycerophosphocholine esterase activity
Mus musculus, Gene Ontology annotations

Catalysis of the reaction: a 1-O-alkyl-2-acetyl-sn-glycero-3-phosphocholine + H2O = 1-O-alkyl-sn-glycero-3-phosphocholine + acetate + H+.

Identifier: GO:0003847
Synonyms: 1-alkyl-2-acetyl-sn-glycero-3-phosphocholine acetohydrolase activity; 2-acetyl-1-alkylglycerophosphocholine esterase activity
Parent terms: is a carboxylic ester hydrolase activity
Aspect: molecular function
Evidence codes: EXP inferred from experiment; IBA biological aspect of ancestor; IEA electronic annotation; ISO sequence orthology; ISS sequence or structural similarity

Genes annotated directly (9):
- Pafah2 (platelet-activating factor acetylhydrolase 2): enables, IEA; ISS; IBA; ISO
- Abhd3 (abhydrolase domain containing 3): enables, IEA
- Pafah1b3 (platelet-activating factor acetylhydrolase, isoform 1b, subunit 3): enables, IEA; ISS; IBA; ISO
- Pla2g10 (phospholipase A2, group X): enables, ISS; IEA; ISO
- Lcat (lecithin cholesterol acyltransferase): enables, EXP PMID:10393212; IEA; ISS; ISO
- Pla2g6 (phospholipase A2, group VI): enables, ISS; IEA
- Pla2g7 (phospholipase A2, group VII (platelet-activating factor acetylhydrolase, plasma)): enables, EXP PMID:10066756; EXP PMID:18434304; IEA; ISS; 2 more
- Aspg (asparaginase): enables, IEA; ISS; ISO
- Pafah1b2 (platelet-activating factor acetylhydrolase, isoform 1b, subunit 2): enables, IEA; ISS; IBA; ISO
